PMC6406345 F3
Homo sapiens, Enrichr library PFOCR Pathways 2023

Study: PMC6406345
Set type: genes read from a pathway figure of a published paper
Resource: https://pfocr.wikipathways.org/

Genes (22):
- AGER (advanced glycosylation end-product specific receptor)
- CD226 (CD226 molecule)
- CFB (complement factor B)
- COL11A2 (collagen type XI alpha 2 chain)
- CTLA4 (cytotoxic T-lymphocyte associated protein 4)
- H2-AA
- H2-AB1
- H2-EA
- HLA-DPA1 (major histocompatibility complex, class II, DP alpha 1)
- HLA-DPB1 (major histocompatibility complex, class II, DP beta 1)
- HLA-DQA1 (major histocompatibility complex, class II, DQ alpha 1)
- HLA-DQB1 (major histocompatibility complex, class II, DQ beta 1)
- HLA-DRA (major histocompatibility complex, class II, DR alpha)
- HLA-DRB1 (major histocompatibility complex, class II, DR beta 1)
- HSD17B8 (hydroxysteroid 17-beta dehydrogenase 8)
- MICA (MHC class I polypeptide-related sequence A)
- NOTCH4 (notch receptor 4)
- PRTN3 (proteinase 3)
- PTPN22 (protein tyrosine phosphatase non-receptor type 22)
- RING1 (ring finger protein 1)
- RXRB (retinoid X receptor beta)
- TLR9 (toll like receptor 9)
